# Gtf2i

Organism: Mus musculus
Source: miEAA, miRTarBase mature

microRNAs (4):
mmu-miR-324-3p, mmu-miR-149-5p, mmu-miR-301b-3p, mmu-miR-19b-3p
